Termination of translesion DNA synthesis
Homo sapiens, Harmonizome dataset Reactome Pathways 2024

Link: https://reactome.org/PathwayBrowser/#/R-HSA-5656169
Set type: pathway
Association: protein-pathway associations from curated pathways
Measurement: association by literature curation

Genes (32):
ISG15, PCLAF, PCNA, POLD1, POLD2, POLD3, POLD4, POLE, POLE2, POLE3, POLE4, POLH, POLI, POLK, REV1, RFC1, RFC2, RFC3, RFC4, RFC5, RPA1, RPA2, RPA3, RPS27A, TRIM25,
UBA52, UBA7, UBB, UBC, UBE2L6, USP10, USP43
